Organism: Mus musculus
Source: Enrichr library ChEA 2022
Set type: target genes near binding peaks of a transcription factor in ChIP experiments
Resource: https://maayanlab.cloud/chea3/

Genes (209):
Abcf2, Abi1, Acad11, Acp2, Acp6, Alkbh8, Ankfy1, Ankrd49, Ap2m1, Arf3, Arhgap1, Arsk, Asxl1, Banp, Bcl2l12, Brca1, Btbd10, Btrc, Bub3, Cant1, Cbx1, Ccdc57, Cct5, Cct8, Cdc25a,
Cdca3, Cdk5, Cenpt, Cep170, Chchd3, Chchd4, Chmp4b, Cic, Cntd1, Cntf, Cope, Cox11, Crebzf, Csnk2b, Cstf2t, Dbr1, Ddx23, Ddx49, Denr, Dffa, Dffb, Dhx33, Dhx38, Dync1i2, Eny2,
Erh, Fbxl19, Fbxo8, Fbxw11, Fto, Ftsj3, Gdi2, Gpr108, Gsk3a, Gtf2h4, Gtf2i, Gtse1, Hmbox1, Hmg20a, Hspa4, Ifrd1, Ift20, Ilf2, Ing3, Ireb2, Irf3, Katnb1, Kbtbd7, Kctd5, Kif2c,
Klhdc4, Krr1, Lcorl, Lrrc41, Lsg1, Lsm3, Lta4h, Luc7l2, Maf1, Pcm1, Mdh2, Mmachc, Mrpl11, Mrpl34, Mrpl47, Mrpl50, Mrps14, Mrps25, Nbr1, Ndufa7, Ndufb5, Ndufs7, Nfkbib, Nmt1, Nosip,
Nsun3, Nubp2, Nudcd1, Nudcd3, Nudt13, Nudt21, Ogfod1, Ormdl3, Pemt, Phf12, Polg, Polr3e, Polrmt, Ppme1, Ppp1r12b, Ppp2r5b, Pprc1, Prcc, Prim1, Prmt5, Prmt6, Prpf19, Prpf31, Prrg2, Psmc5,
Psmf1, Qrich1, Rab11a, Rab1b, Rangap1, Rbm15, Rbm39, Rexo4, Ric8b, Rnase4, Rnf167, Rnf44, Rpia, Rpl10a, Rpl26, Rpl27, Rpp38, Rps18, Rps19, Rps23, Rps27a, Rps28, Rps6kb1, Rps7, Rraga,
Sall4, Scg3, Sdccag8, Sharpin, Shmt2, Sirt2, Slc25a11, Slc25a19, Slc35b4, Slc9d1, Smarcc2, Smug1, Snx27, Spsb3, St3gal2, Stxbp4, Styxl1, Suclg1, Supt5, Syt3, Tacc3, Tfpt, Thap11, Tia1, Tial1,
Timm22, Timm9, Tipin, Tmem101, Tmem129, Tmem43, Tnfaip1, TPTE2, Trim23, Tssc4, Ttc14, Tubd1, Txnl4b, Ube2d3, Ubr2, Unk, Uqcrh, Usp5, Vps25, Vps52, Vrk1, Vti1b, Wdr27, Wdr77, Xpc,
Yipf2, Ywhag, Zbtb40, Zcchc8, Zdhhc14, Zfp82, Zfp91, Zfyve1, Zmat5

Gene list: HCFC1 20581084 ChIP-Seq MESCs Mouse
Study: PMID:20581084
